HP_ENLARGED_TONSILS
Homo sapiens, MSigDB 2026.2.Hs, Human Phenotype Ontology

Enlarged tonsils. Increase in size of the tonsils, small collections of lymphoid tissue facing into the aerodigestive tract on either side of the back part of the throat. [https://orcid.org/0000-0002-0736-9199]

Exact source: HP:0030812

Members (8):
AKT2 CA2 CD40LG IDUA IL2RA PIK3CA PIK3R1 TRAF3
